Set: PMC4700624 F2
Species: Homo sapiens
Database: Enrichr library PFOCR Pathways 2023
Study: PMC4700624
Set type: genes read from a pathway figure of a published paper
Resource: https://pfocr.wikipathways.org/

Genes (11):
- IGF1R (insulin like growth factor 1 receptor)
- IGF1 (insulin like growth factor 1)
- IRS1 (insulin receptor substrate 1)
- RICTOR (RPTOR independent companion of MTOR complex 2)
- TSC2 (TSC complex subunit 2)
- PDK1 (pyruvate dehydrogenase kinase 1)
- MTOR (mechanistic target of rapamycin kinase)
- RPS6KB1 (ribosomal protein S6 kinase B1)
- PDPK1 (3-phosphoinositide dependent protein kinase 1)
- TSC1 (TSC complex subunit 1)
- RHEB (Ras homolog, mTORC1 binding)
